Organism: Mus musculus
Source: miEAA, miRTarBase mature

microRNAs (10):
mmu-miR-1192, mmu-miR-129-5p, mmu-miR-1971, mmu-miR-1981-5p, mmu-miR-466q, mmu-miR-495-3p, mmu-miR-590-3p, mmu-miR-669n, mmu-miR-742-3p, mmu-miR-758-3p

microRNA set: Slf2
